proline import across plasma membrane (GO:1905647)
Mus musculus, miEAA, GO Annotations indirect mature

microRNAs (16):
- mmu-miR-694
- mmu-miR-804
- mmu-miR-1195
- mmu-miR-431-5p
- mmu-miR-344c-3p
- mmu-miR-669e-5p
- mmu-miR-3089-5p
- mmu-miR-759
- mmu-miR-706
- mmu-miR-3082-5p
- mmu-miR-1843a-3p
- mmu-miR-10a-5p
- mmu-miR-10b-5p
- mmu-miR-339-5p
- mmu-miR-665-3p
- mmu-miR-344-3p
